# ribonuclease MRP complex

Organism: Gallus gallus
Source: Gene Ontology annotations
Aspect: cellular component
Evidence codes: IBA biological aspect of ancestor; IEA electronic annotation

A ribonucleoprotein complex that contains an RNA molecule of the snoRNA family, and cleaves the rRNA precursor as part of rRNA transcript processing. It also has other roles: In S. cerevisiae it is involved in cell cycle-regulated degradation of daughter cell-specific mRNAs, while in mammalian cells it also enters the mitochondria and processes RNAs to create RNA primers for DNA replication.

Genes annotated directly (4):
- RPP25L (ribonuclease P/MRP 25kDa subunit-like): part of, IBA
- RPP25 (ribonuclease P/MRP subunit p25): part of, IBA; IEA
- POP1 (POP1 homolog, ribonuclease P/MRP subunit): part of, IEA; IBA
- POP4 (POP4 homolog, ribonuclease P/MRP subunit): part of, IEA; IBA

Genes annotated directly: part of, IEA (4):
RMP24, NEPRO, RNase_MRP, RPP38

Complexes and other annotated entities (2):
- lncRNA (ENSGALG00010008743.1): part of, IEA
- RNase MRP: part of, IEA

Identifier: GO:0000172
Synonyms: ribonuclease mitochondrial RNA processing complex; RNase MRP complex
Parent terms: is a sno(s)RNA-containing ribonucleoprotein complex; is a endoribonuclease complex
